circ 0001649
Homo sapiens, miEAA, NPInter mature

microRNAs (2):
hsa-miR-331-3p, hsa-miR-338-3p
